Postexertional symptom exacerbation
Homo sapiens, Human Phenotype Ontology gene annotations

Post-exertional symptom exacerbation (PESE), also referred to as post-exertional malaise (PEM), is defined as the worsening of symptoms that can follow minimal cognitive, physical, emotional, or social activity, or activity that could previously be tolerated. Symptoms typically worsen 12 to 72 hours after activity and can last for days or even weeks, sometimes leading to a relapse.

Identifier: HP:0030973
Synonyms: Exercise-induced malaise; Postexertional malaise
Parent terms: is a Exercise intolerance

Genes with this phenotype in their diseases (14):
- COL9A2 (collagen type IX alpha 2 chain): Multiple epiphyseal dysplasia due to collagen 9 anomaly (ORPHA:166002, frequent)
- SVIL (supervillin): myofibrillar myopathy 10 (OMIM:619040, 2/4)
- COL9A3 (collagen type IX alpha 3 chain): Multiple epiphyseal dysplasia due to collagen 9 anomaly (ORPHA:166002, frequent)
- COL9A1 (collagen type IX alpha 1 chain): Multiple epiphyseal dysplasia due to collagen 9 anomaly (ORPHA:166002, frequent)
- BICD2 (BICD cargo adaptor 2): autosomal dominant childhood-onset proximal spinal muscular atrophy with contractures (OMIM:615290, 12/18)
- KCNQ1 (potassium voltage-gated channel subfamily Q member 1): Jervell and Lange-Nielsen syndrome (ORPHA:90647, frequent)
- SLC22A12 (solute carrier family 22 member 12): Hereditary renal hypouricemia (ORPHA:94088, very frequent)
- KCNE1 (potassium voltage-gated channel subfamily E regulatory subunit 1): Jervell and Lange-Nielsen syndrome (ORPHA:90647, frequent)
- COMP (cartilage oligomeric matrix protein): Multiple epiphyseal dysplasia type 1 (ORPHA:93308, frequent)
- NPPA (natriuretic peptide A): Isolated atrial standstill (ORPHA:1344, frequent)
- PYGL (glycogen phosphorylase L): Glycogen storage disease due to liver glycogen phosphorylase deficiency (ORPHA:369, occasional)
- SCN5A (sodium voltage-gated channel alpha subunit 5): Isolated atrial standstill (ORPHA:1344, frequent)
- PYGM (glycogen phosphorylase, muscle associated): Glycogen storage disease due to muscle glycogen phosphorylase deficiency (ORPHA:368, occasional)
- SLC2A9 (solute carrier family 2 member 9): Hereditary renal hypouricemia (ORPHA:94088, very frequent)
